secondary active transmembrane transporter activity
Escherichia coli K-12, Gene Ontology annotations

Enables the transfer of a solute from one side of a membrane to the other, up its concentration gradient. The transporter binds the solute and undergoes a series of conformational changes. Transport works equally well in either direction and is driven by a chemiosmotic source of energy, not direct ATP coupling. Secondary active transporters include symporters and antiporters.

Identifier: GO:0015291
Synonyms: coupled carrier; electrochemical potential-driven transporter activity; porter activity; porters; secondary carrier-type facilitators
Parent terms: is a active transmembrane transporter activity
Child terms with annotated genes: neutral L-amino acid secondary active transmembrane transporter activity (1); phosphate transmembrane transporter activity (9); secondary active sulfate transmembrane transporter activity (2); arsenite secondary active transmembrane transporter activity (1); proton motive force dependent protein transmembrane transporter activity (3); symporter activity (68); antiporter activity (35); secondary active monocarboxylate transmembrane transporter activity (6); nitrite efflux transmembrane transporter activity (1); secondary active p-aminobenzoyl-glutamate transmembrane transporter activity (1); antimonite secondary active transmembrane transporter activity (1)
Aspect: molecular function
Evidence codes: IBA biological aspect of ancestor; IDA direct assay; IEA electronic annotation

Genes annotated directly (6):
- abgT (p-aminobenzoyl glutamate:H(+) symporter): enables, IDA PMID:17307853
- gabP (4-aminobutanoate:H(+) symporter): enables, IDA PMID:8297211; IBA
- narK (nitrate:nitrite antiporter NarK): enables, IEA
- narU (nitrate/nitrite transporter NarU): enables, IEA
- rhtA (L-threonine/L-homoserine exporter): enables, IDA PMID:12648727
- sbmA (peptide antibiotic/peptide nucleic acid transporter): enables, IDA PMID:24078610

Further genes annotated to more specific terms (112):
- gltP (glutamate/aspartate : H(+) symporter GltP)
- psuT (putative pseudouridine transporter)
- pstA (phosphate ABC transporter membrane subunit PstA)
- rutG (pyrimidine:H(+) symporter)
- nupC (nucleoside:H(+) symporter NupC)
- kdgT (2-dehydro-3-deoxy-D-gluconate:H(+) symporter)
- chaA (Na(+)/K(+):H(+) antiporter ChaA)
- kup (K(+):H(+) symporter Kup)
- zntB (Zn(2(+)):H(+) symporter)
- dgoT (D-galactonate:H(+) symporter)
- emrE (multidrug/betaine/choline efflux transporter EmrE)
- dinF (DNA damage-inducible protein F)
- kefC (K(+) : H(+) antiporter KefC)
- lldP (lactate/glycolate:H(+) symporter LldP)
- proP (osmolyte:H(+) symporter ProP)
- mngA (2-O-alpha-mannosyl-D-glycerate specific PTS enzyme II)
- nhaB (Na(+):H(+) antiporter NhaB)
- tatA (twin arginine protein translocation system - TatA protein)
- dtpA (dipeptide/tripeptide:H(+) symporter DtpA)
- setC (putative exporter SetC)
- yihP (putative 2,3-dihydroxypropane-1-sulfonate export protein)
- galP (galactose:H(+) symporter)
- xylE (D-xylose:H(+) symporter)
- mntH (Mn(2(+)):H(+) symporter)
- yrbG (putative transport protein YrbG)
- kefB (K(+) : H(+) antiporter KefB)
- tatC (twin arginine protein translocation system - TatC protein)
- dtpD (dipeptide:H(+) symporter DtpD)
- kgtP (alpha-ketoglutarate:H(+) symporter)
- dcuC (anaerobic C4-dicarboxylate transporter DcuC)
- lacY (lactose permease)
- mdtJ (multidrug/spermidine efflux pump membrane subunit MdtJ)
- uraA (uracil:H(+) symporter UraA)
- araE (arabinose:H(+) symporter)
- btsT (pyruvate:H(+) symporter)
- gltS (glutamate:sodium symporter)
- gudP (galactarate/D-glucarate transporter GudP)
- tnaB (tryptophan:H(+) symporter TnaB)
- hcaT (putative 3-phenylpropionate transporter)
- yihO (putative sulfoquinovose transporter)
- ttdT (L-tartrate:succinate antiporter)
- ydgI (putative arginine:ornithine antiporter)
- potE (putrescine transporter PotE)
- gdx (guanidinium exporter)
- uhpT (hexose-6-phosphate:phosphate antiporter)
- mdtM (multidrug efflux pump/bile salt:H(+) antiporter/Na(+):H(+) antiporter/K(+):H(+) antiporter)
- yeeO (FMN/FAD exporter)
- plaP (putrescine:H(+) symporter PlaP)
- dcuA (C4-dicarboxylate transporter DcuA)
- yagG (putative D-xylonate transporter YagG)
- gntU (low-affinity gluconate transporter)
- fucP (L-fucose:H(+) symporter)
- codB (cytosine transporter)
- adiC (arginine:agmatine antiporter)
- arsB (arsenite/antimonite:H(+) antiporter)
- satP (acetate/succinate:H(+) symporter)
- pitA (metal phosphate:H(+) symporter PitA)
- yjcE (putative transporter YjcE)
- ybaL (putative transporter YbaL)
- fieF (Zn(2(+))/Fe(2(+))/Cd(2(+)) exporter)
- mdtK (multidrug efflux pump MdtK)
- panF (pantothenate:Na(+) symporter)
- gntP (fructuronate transporter)
- setB (sugar exporter SetB)
- nhaA (Na(+):H(+) antiporter NhaA)
- cysZ (sulfate:H(+) symporter)
- cadB (lysine:cadaverine antiporter)
- yjeH (L-methionine/branched chain amino acid exporter)
- tcyP (cystine/sulfocysteine:cation symporter)
- cvrA (putative K(+):H(+) antiporter)
- nanT (N-acetylneuraminate:H(+) symporter)
- uidB (glucuronide:H(+) symporter)
- puuP (putrescine:H(+) symporter PuuP)
- frwC (putative PTS enzyme IIC component FrwC)
- pstC (phosphate ABC transporter membrane subunit PstC)
- putP (proline:Na(+) symporter)
- melB (melibiose:H(+)/Na(+)/Li(+) symporter)
- dctA (C4 dicarboxylate/orotate:H(+) symporter)
- setA (sugar exporter SetA)
- tdcC (threonine/serine:H(+) symporter TdcC)
- clcA (chloride:H(+) antiporter ClcA)
- garP (galactarate/D-glucarate transporter GarP)
- mdfA (multidrug efflux pump MdfA/Na(+):H(+) antiporter/K(+):H(+) antiporter)
- yaaJ (putative transporter YaaJ)
- uhpC (inner membrane protein sensing glucose-6-phosphate)
- adeP (adenine:H(+) symporter)
- trkH (K(+) transporter TrkH)
- frvB (putative PTS enzyme IIBC component FrvB)
- glcA (glycolate/lactate:H(+) symporter GlcA)
- yjbB (putative inorganic phosphate export protein YjbB)
- caiT (L-carnitine:gamma-butyrobetaine antiporter)
- mhpT (3-hydroxyphenylpropionate/3-hydroxycinnamate:H(+) symporter)
- mdtI (multidrug/spermidine efflux pump membrane subunit MdtI)
- dcuB (anaerobic C4-dicarboxylate transporter DcuB)
- gadC (L-glutamate:4-aminobutyrate antiporter)
- pitB (metal phosphate:H(+) symporter PitB)
- fruA (fructose-specific PTS multiphosphoryl transfer protein FruA)
- nupG (nucleoside:H(+) symporter NupG)
- tatB (twin arginine protein translocation system - TatB protein)
- pstB (phosphate ABC transporter ATP binding subunit)
- trkG (Na(+)-dependent K(+) transporter TrkG)
- lplT (lysophospholipid transporter)
- dtpC (dipeptide/tripeptide:H(+) symporter DtpC)
- dauA (aerobic C4-dicarboxylate transporter DauA)
- sstT (serine/threonine:Na(+) symporter)
- rhaT (rhamnose/lyxose:H(+) symporter)
- dtpB (dipeptide/tripeptide:H(+) symporter DtpB)
- nupX (putative nucleoside transporter)
- glpT (sn-glycerol 3-phosphate:phosphate antiporter)
- cstA (pyruvate transporter CstA)
- yicJ (putative xyloside transporter YicJ)
- bcr (multidrug efflux pump Bcr)
